abolished phosphorylation of RNA polymerase II C-terminal domain serine 2 residues
Schizosaccharomyces pombe, PomBase single-locus phenotype annotations

A cellular process phenotype observed in the vegetative growth phase of the life cycle in which the phosphorylation of the serine residue at position 2 within one or more copies of the heptapeptide repeat (YSPTSPS) of the C-terminal domain of RNA polymerase II does not occur.

Identifier: FYPO:0004069
Synonyms: abolished phosphorylation of RNA polymerase II C-terminal domain serine 2 residues during vegetative growth; abolished phosphorylation of RNA polymerase II CTD serine 2 residues; phosphorylation of RNA polymerase II C-terminal domain serine 2 residues abolished
Parent terms: is a abolished protein phosphorylation during vegetative growth; is a abnormal RNA polymerase II C-terminal domain phosphorylation

Genes whose perturbation gives this phenotype (3):
- lsk1 (P-TEFb-associated cyclin-dependent protein kinase Lsk1): lsk1-F353G (amino_acid_mutation, Not assayed or wild type, Western blot assay) PMID:19328067; lsk1delta (deletion, Western blot assay) PMID:20605454; lsk1delta (deletion, Western blot assay) PMID:17502918; 1 more
- fcp1 (RNA polymerase II CTD phosphatase Fcp1): fcp1-M244E (amino_acid_mutation, Not assayed or wild type, Western blot assay) PMID:19026779
- lsc1 (Lsk1 associated cyclin): lsc1delta (deletion, Western blot assay) PMID:17502918
